ae2
Homo sapiens, Enrichr library Jensen TISSUES

Set type: genes or proteins expressed in a tissue or cell type
Resource: http://tissues.jensenlab.org/

Genes (28):
ATP6V0A4, XK, SLC26A6, NBPF3, CA2, PIGZ, SLC9A3, SLC4A8, SLC4A10, HSA-MIR-506-3P, SLC4A3, SLC4A9, FLG, SLC9A2, SLC4A2, SLC12A2, SLC26A8, LORICRIN, SLC9A4, SLC26A3, SLC4A5, CLCN7, SLC9A1, SLC4A4, SLC4A1,
CFTR, SLC4A7, SCT
